# decreased ovulation rate

Organism: Mus musculus (genes given as human orthologs)
Source: Harmonizome dataset MPO Gene-Phenotype Associations
Set type: phenotype
Association: gene-phenotype associations from phenotyping studies of knockout mice
Measurement: association by various assays depending on phenotype

reduction in the frequency in which an ovum (or ova) is/are released from a rupturing ovarian follicle(s) (Mammalian Phenotype Ontology, MP_0003355)

Genes (23):
CEBPB, PTGS2, PTGER2, TSHR, PABPC1L, ZP3, ARHGDIA, GHR, CFTR, GJA1, LIPC, PTX3, TNFAIP6, HR, NOS3, NCOA3, ESR2, NHLH2, ADAMTS1, ESR1, BMP15, AGT, CSF1

Link: http://www.informatics.jax.org/searches/Phat.cgi?id=MP:0003355
